# TCF21 (transcription factor 21)

Organism: Homo sapiens
Source: ChEA3 tissue library, retina
Content: genes co-expressed with the factor in samples of this tissue

Co-expressed genes (300):
RP4-682E18.1, LPAR3, TBXAS1, RFX8, OR51A6P, ACTG2, FAM180A, TEK, CCDC178, S1PR2, BDKRB1, BDKRB2, DIRC1, USP18, CASS4, TRPA1, DNAH5, IL16, OR51H2P, SLC25A5P9, GRAPL, CDK15, PTGS1, RP11-100E13.3, TMEM119,
CCDC68, OR51C4P, FGL2, TMEM106A, ANPEP, MASP1, TNFSF4, COL6A3, AADACL3, NCAPGP1, AC108938.5, BST1, AP000275.64, RIPOR3, FOXF1, PDGFRA, RFTN2, ANKRD62, MTCYBP5, CLEC17A, RP11-256K9.1, ELF5, AC069513.1, ZNF233, GALNT5,
NANOGP1, GAPDHP47, RP11-506K19.2, ARHGAP28, ANO4, PIWIL3, SIGLEC20P, RP11-100G15.10, CUBNP3, AGXT, ILDR1, CH17-125A10.1, TRAV12-1, CYP4F12, PYHIN1, RPL31P60, TNFRSF11B, NPAP1P4, RP11-15D14.2, CYP2A7, SLC5A11, CPHL1P, RP11-574E24.3, POTED, RP11-686D22.10,
DCSTAMP, P2RX7, RP1-43O17.2, OR7G3, PRNT, RP13-526J3.1, AC144838.2, MTCYBP15, OR4Q2, RP11-324J13.3, OR6K2, MTND2P11, OR10D4P, MTCO3P18, CST5, WFDC6, RP11-728D14.6, OR51A8P, KIR2DS4, RP11-382D8.5, RP5-1068H6.1, RPL12P45, MAPK6P2, HLA-DRB9, C18orf63,
MORC1, NBPF5P, KLK3, C22orf42, AR, OR51A3P, ELL2P4, C3P1, GSDMA, TMEM174, OR7D2, RP11-638L3.2, RP11-1217F2.21, DNM1P46, CCR2, FAM186A, POU5F1P2, SIGLEC31P, RP11-1360M22.10, MTATP6P20, CYP4F9P, RP11-492C2.1, APOC4, RP11-583F24.7, ZSWIM5P3,
TRAV12-2, APOC2, AC010091.1, UBASH3A, MTND5P23, H3P38, C1orf87, OR5BD1P, IL1R1, BTG4, RP11-963H4.2, GLYCAM1, PDE5A, SNTN, MOGAT2, CTSW, MTCO1P8, OR2T11, RP11-321E2.5, RBMY1A1, INSC, AC105339.1, MGAT4D, LY6G6E, VN1R68P,
AC016696.1, FBXO39, HSD3BP3, BRDT, NIBAN3, LACRT, RP11-417N10.5, FAM166AP1, MTND2P18, RP11-173M1.3, MTNR1B, MTND6P11, POTEG, KRT2, VN2R9P, SNAI2, PAMR1, PLEKHS1, RP11-182E14.1, DDX53, C9, C1QTNF9, SPINT3, PRB3, FRMD1,
KCNA10, MTND5P31, PRAMEF14, C10orf71, TRAV8-5, OR51L1, IGLCOR22-2, REG1CP, CDC27P1, GDNF, TREML1, RP11-266I3.1, PAGE2, GATA4, AC092601.1, GPR55, RP11-93H10.1, SETP12, MTCO2P6, OR56A4, USP41P, SPDYE11, OR2N1P, KRTAP15-1, SPATA31F1,
RP11-332P22.2, OR8B8, RP11-613G13.1, HBD, CTD-2210A23.1, MTND4LP31, TG, HSFY1P1, SPATA31B1P, SCGB1D4, FRG2DP, NPAP1P3, RP5-1009N12.1, CTD-2008O4.1, SPATA31E3P, LINC02914, PCOLCE, FRG2HP, TXNDC8, TCP11X3P, NOS2P3, ANKRD30A, CTD-3020H12.3, OR11M1P, MUCL1,
RP11-506B6.5, MTND5P17, RFPL3, CCN4, IL36RN, AKR1D1, CTD-2355J17.2, CHIAP1, RP11-415D17.1, TAAR5, TGM7, GPR141, TDRD1, GS1-590J6.2, DNTT, OR8B2, KRTAP16-1, FETUB, MTCO3P19, RP11-255B23.1, RPL29P2, RP11-632K20.6, TRAV34, ERICH4, RP11-153I24.5,
RP11-719L21.1, INMT, WASF5P, DPP4, CYP4F2, REM1, CTD-2343P13.1, OR7A3P, TBX4, GUCY1B2, PRAMEF19, AC008132.13, CCDC200, RP11-474O21.2, RCBTB2P1, PRR27, KRT77, HMGB1P39, RP11-736K12.1, OR4K12P, RP11-665E10.5, MTCO3P20, OR1M1, MPL, TRIM77BP,
RPL29P25, NOTO, SULT6B1, AK6P2, RP11-388G3.1, PANX3, CRP, MTCO3P29, OR1E2, GML, KCNJ1, AC019206.1, RETNLB, USP17L23, RPSAP7, KRTAP20-3, RP11-397D21.1, RBMY1F, CTA-369K23.1, MTHFD2P4, OR4X2, CDY12P, CDY13P, OR2AP1, OR7A11P
